Term: migraine
Species: Homo sapiens
Database: DISEASES (Jensen lab), knowledge channel; confidence from 1 to 5
Description: A brain disease that is characterized by moderate to severe headaches, nausea, extreme sensitivity to light and sound and intense unilaterial throbbing or pulsing.
Identifier: DOID:6364
Synonyms: abdominal migraine; abdominal migraines; acute confusional migraine; acute confusional migraines; cervical migraine syndrome; cervical migraine syndromes
Parent terms: is a Primary Headache Disorders
Child terms with annotated genes: Stormorken syndrome (1); migraine with aura (4)

Genes annotated directly: confidence 5, MedlinePlus (21):
ASTN2, ATP1A2, CACNA1A, CARF, CFDP1, HPSE2, IGSF9B, IRAG1, KCNK5, MEF2D, MPPED2, NRP1, PHACTR1, PLCE1, PRDM16, PRRT2, RNF213, SCN1A, SLC24A3, SUGCT, YAP1

Further genes annotated to more specific terms (1):
- STIM1 (stromal interaction molecule 1)
